ammonium transmembrane transport (GO:0072488)
Mus musculus, miEAA, GO Annotations indirect mature

microRNAs (29):
- mmu-miR-136-5p
- mmu-miR-150-5p
- mmu-miR-15a-5p
- mmu-miR-188-5p
- mmu-miR-1971
- mmu-miR-1981-5p
- mmu-miR-297a-5p
- mmu-miR-297b-5p
- mmu-miR-297c-5p
- mmu-miR-3064-5p
- mmu-miR-3085-3p
- mmu-miR-3087-3p
- mmu-miR-3097-5p
- mmu-miR-3110-5p
- mmu-miR-324-3p
- mmu-miR-329-3p
- mmu-miR-335-5p
- mmu-miR-3470a
- mmu-miR-362-3p
- mmu-miR-466f-3p
- mmu-miR-466i-3p
- mmu-miR-466m-3p
- mmu-miR-466o-3p
- mmu-miR-5125
- mmu-miR-5127
- mmu-miR-568
- mmu-miR-664-3p
- mmu-miR-703
- mmu-miR-9-5p
